Transcription factor: ZSCAN31 (zinc finger and SCAN domain containing 31)
Species: Homo sapiens
Database: ChEA3 tissue library, circulatory
Content: genes co-expressed with the factor in samples of this tissue

Co-expressed genes (300):
TMEM37 GRAP SPAAR MAML3 ICAM2 TRIM68 CDH5 SH2D3C ABI3 SLC29A1 SLC7A7 NES ARSL DYSF CDK5R1 CAPN11 MCAM CASP6 OSBPL7 ZFYVE1 ECSCR CABLES1 EFNA4 PRAG1 ARAP3
KLHDC8B FES BCL6B RP11-1166P10.1 SLC16A13 CCM2L ROBO4 PDGFB CMTM8 DIPK2B CLK2 PLXND1 TP53I3 TOMM40L HECTD3 NICN1 PLEKHO1 TMEM88 GLYR1 MYLK2 RP11-322E11.6 SULF2 CHD3 PGD RP11-651P23.4
ZSWIM3 JUP SUOX SEMA6B TNFRSF21 CCNJL ARHGEF15 FMC1-LUC7L2 TSPAN15 SLC45A3 SLC44A4 APLN RP11-864I4.1 ZNF576 HYAL2 MFNG FAM124B ECE1 RHOJ ABCD4 ZKSCAN4 VWCE B3GNT8 ZNF48 FHOD1
HOXB4 NRARP ZSCAN2 PARP4 CTB-50E14.5 L3MBTL3 POLR2J4 GNAI2 PCDH12 GPR143 S100A16 IFFO2 SCAMP5 RP11-756P10.3 EPHB2 EPS8L1 TNFRSF10C TEAD2 CD93 ZNF174 MED20 ATAT1 XXYLT1 SMAD1 ZSCAN16
UBN1 RFX5 SEC24C ZCCHC18 ARHGEF37 ESAM ERG PLCG1 SNN HOXB6 NPFFR2 TMEM255B SEC14L1 GPAA1P2 PGLYRP2 ADAM15 TRPV4 RGS3 DDB2 ZMYM3 EIF2B4 LIMD2 PSORS1C1 MED24 VOPP1
FAM53C SEMA3F ANKRD33 INTS9 GOLGA6L5P PRR29 TOP3BP1 BMP6 GBGT1 PECAM1 JADE3 PDCL3P5 SEMA6C VAMP5 UBQLN4P1 NECTIN1 TDRD10 PUDP GFOD2 ETNK2 BBC3 SPRING1 PLPP4 CLDN7 MAP3K11
CCDC159 NUS1P1 DIPK1B CNRIP1 SHROOM2 MAP3K3 TOP3B PLXNA2 ARVCF HTR1B EXTL3 PPM1F TIPE1 CASP7 PCDH1 LYPLA2 LYL1 SWAP70 TXNRD2 CD79B GGA3 TSPAN14 CHST1 CYRIA TMEM51
TREX1 ISL1 MDFI RPS9 HSPG2 RCN1P2 FAM171A1 TBC1D13 DCAF8L2 LRRC27 KIAA1671 PGBD1 FAM43A GPSM3 TIE1 RASIP1 FRAT1 PLAAT1 ZNF79 CDH24 SLC4A11 TSPYL4 HOXB7 INPP1 GOLGA2P10
NISCH ZNF438 TACSTD2 HIP1R FRAT2 TGFBRAP1 NUDT4B NUDT4P2 VILL SPACDR HOXB8 DDAH2 FGD5 TBC1D9 LRRC8A PHTF1 ROM1 LRRC3 TMEM25 THBS1 GMPR FBXL7 KDR ATXN7L3 RAB15
NFRKB HCLS1 GALNT7 DOCK6 RNF5 IPO9 SMARCAL1 EHD4 RP11-264F23.1 FBXL19 SPATA24 OPRL1 GNGT2 TXNDC5 IL17D RP13-104F24.3 PRRG2 SH3BP5 RP11-274B21.13 JAM3 NAA40 NOTCH4 HID1 FSTL5 DMTN
NBEAL2 TMCO6 MSN ATXN7L3B TNIK SH3TC1 RP4-641G12.4 PLEKHG5 PREX1 TMEFF1 CYP26A1 ZNF232 FBLIM1 GPR161 APH1A ZC4H2 ZFYVE19 CALML4 UBTD1 SLC5A6 NOXA1 NYNRIN HOXB3 SCARF1 PPP1R16B
PCYOX1L EIF4HP2 EXOC3L1 CBX2 SMIM10L2A MARCKSL1 TRAF7 DAB2IP TRIAP1 RANGRF CBX1 BMF KDM8 TAMALIN STK25 MEX3A LIMK2 ABCG4 TECPR1 ENG TMA16P1 DPEP1 LSM12P1 GTF3C2 SNCG
